primary pulmonary hypertension 1
Homo sapiens, Rat Genome Database disease ontology annotations

Identifier: DOID:9009117
Synonyms: PAH; PHT; PPH1; PULMONARY HYPERTENSION, PRIMARY, 1
Parent terms: is a primary pulmonary hypertension
Evidence codes: IAGP association of genotype and phenotype

Genes annotated directly (4):
- ACVRL1 (activin A receptor like type 1): IAGP from ClinVar PMID:14684682; IAGP from ClinVar PMID:15024723; IAGP from ClinVar PMID:15712271; 4 more
- BMPR2 (bone morphogenetic protein receptor type 2): IAGP from ClinVar; IAGP from OMIM; IAGP from ClinVar PMID:10903931; 48 more
- ENG (endoglin): IAGP from ClinVar PMID:26387786
- TBX4 (T-box transcription factor 4): IAGP from ClinVar PMID:15106123; IAGP from ClinVar PMID:25741868; IAGP from ClinVar PMID:27587546; 2 more
